# ARX (aristaless related homeobox)

Organism: Homo sapiens
Source: ChEA3 tissue library, liver
Content: genes co-expressed with the factor in samples of this tissue

Co-expressed genes (300):
RP11-57C19.6, ATP5MGL, RP11-707O23.5, RP11-157L3.11, RP11-80N2.2, RP11-346I3.2, NLRP9, ZKSCAN8P2, RPLP1P11, BSND, RP11-68I18.2, RP11-97O12.3, GOT2P5, FABP7P1, RP11-442P12.2, RP11-618M23.1, RP5-892G5.2, RP11-96F8.1, AC006335.11, H2AZP5, RP11-440D17.2, RP11-3B7.7, RPF2P1, AC006539.6, RP11-384C12.1,
PHB1P5, AIMP1P1, LUZP6, KRT126P, RP1-267D11.1, RP1-152L7.8, SAP18P3, RP11-241K18.2, DNAJC8P1, RP11-386G11.11, TAS2R4, RPS26P45, CIBAR2, DHRS4L1, MSS51, RP11-142L1.3, FTH1P27, PRLHR, FAAP24, RPL23AP66, SLC35G5, RP11-810D13.1, RP11-72M10.4, RP11-814E24.1, C2CD3,
RP11-253I19.4, RP11-31H5.1, HNRNPCP8, TRIM48, RP13-608F4.5, RP11-927P21.8, RP11-89K10.2, MRPL57P3, RP11-223J15.2, RP11-311H10.7, RP11-882I15.1, RPL21P4, LRRC37A5P, AC007312.3, SUDS3P1, HNRNPA1P5, RP11-802O23.4, RP3-405J10.2, RP11-1281K21.3, NRTN, TCHHL1, MROH7, RP11-430K21.2, CTC-422A18.1, CRX,
AC063976.2, RP11-10I6.2, CCDC85A, RP11-98D18.7, NDUFA3P4, DDX53, CA5BP1, GPR82, HDX, BEX5, RP11-325E5.4, RPL7L1P1, RP11-109L13.1, CTD-3236F5.1, OR2S2, RP11-1016B18.1, RP1-290I10.2, ZRSR2P1, AC004019.10, CYP4F36P, DHFR2, METTL18, CTD-2110K23.1, ZNF821, OR7E158P,
RP11-512F24.1, OR5M14P, RP11-122G18.9, RP11-459D20.1, RP11-757G14.3, HPDL, GPHRA, ZNF616, RP11-184I16.3, ISCA1P1, LYARP1, GLYCAM1, POM121L9P, RP4-728D4.3, RPL21P54, RP11-126O22.10, RP13-225O21.5, AC006445.7, BBIP1, RPS15AP16, TTF1, ANKRD20A1, RP11-407N8.4, RP1-149A16.16, KRT26,
AC011998.2, CTD-2349B8.1, AC107081.1, ZNF585B, AC087350.1, TRAV35, RP11-58A11.2, RP11-2H8.4, EIF2S2P2, LIN28AP2, RP1-308E4.1, RP11-46B11.2, CPLX4, TMA16P2, PHB1P19, RSBN1L, RP5-1107A17.2, SETP2, RP11-420L9.2, HNRNPA1P3, AC017035.2, RP11-814E24.3, RP11-271C24.3, RP11-391L3.5, RP5-828K20.1,
RP1-128O3.5, FOSL1P1, RP4-633I8.3, NUCLEOLINP1, NBPF20, FAM234B, RP11-497H16.8, USP32P2, CCT7P1, AC005262.4, RP11-732A19.1, RP1-241P17.7, RP11-27I1.6, NPIPA5, NDUFA3P3, AC007040.11, TMPRSS11CP, CDCA4P4, RBMX2, TBC1D30, TAF9BP2, AL355480.3, COL28A1, HMGB1P31, ZNF3,
TMEM210, TPRKBP2, PRIM1, CHRNA1, CTD-2301A4.1, RRAGB, PFN3, AL353662.1, SPAG8, IFT54, SRR, RP11-641C17.1, RP11-429P3.2, ZNF713, HMGN1P24, RBMX2P3, C8orf34, TYW1, RP11-433P17.1, RP11-617J18.1, TBC1D3C, DPRX, PCNPP5, AC005752.10, RP11-206F17.2,
STX5, BLACE, SMPD2, SLC2A4, MTND5P9, RP11-564A8.8, RP11-532L16.1, NDUFA9P1, GFRA2, RGPD1, RPS15AP10, NANOGNB, RP11-252I14.1, ASCL4, RP1-62D2.4, CTCFL, UPF3AP3, ZC3H13, MED28P1, CTD-2138O14.1, RP1-223H12.5, SETP3, LRTOMT, OR9A1P, CATSPERQ,
MAP7D3, RPS14P4, BNIP3P40, RPL23AP47, NANOGP1, AC009961.5, NDUFA3P1, RP11-1348G14.1, STAC, INO80C, AC083899.1, RP4-673D20.6, KCNJ6, VSX1, RP11-15B17.2, CCDC174, EXOSC6, RP11-577H5.1, GOLGA2P8, RP11-130L8.3, ZNF682, PLA2G4D, PPIAL4E, TBC1D3, SYN1,
MTATP6P26, LIN52, TIMM9P2, RP11-631M6.2, RP11-718M20.5, ERP29P1, KRT8P41, FOXD4, TMEM144, CTB-167G5.6, GTF2H2C, AMER1, AC005517.3, EIF1AX, RP5-849H19.2, PMCHL2, LDHAL6A, FCF1P1, ANKRD36B, GLULP5, RP11-34P13.15, GJD4, CTD-2568A17.1, CH17-264B6.3, ARGFX,
OR7E38P, NKAP, SLED1, RPL39P18, RP11-187C18.4, RP11-485M7.1, PSMC1P1, ARHGAP42P5, SETP11, CTD-2183H9.3, ANKRD12, MRPL1, STX8P1, DYNLT3P2, SPCS2, RP11-102M11.1, HORMAD2, RP11-29O13.1, H2AB1, HSPA2, USP8, RP11-895M11.2, CAMKMT, RP11-460I13.6, RP11-310N16.1
